GJC3 (Homo sapiens): relations recorded in curated interaction databases

GJC3 interacts with MS4A13 (IntAct/BioGRID) [PMID 32296183]; STX7 (IntAct/BioGRID) [PMID 32296183].